Isovaleric acidemia
Homo sapiens, Enrichr library Rare Diseases AutoRIF ARCHS4 Predictions

Set type: genes associated with a disease
Resource: https://amp.pharm.mssm.edu/geneshot/

Genes (200):
FGB F13B TMT1A APOC1 EPHX1 C8A RGN PRODH2 PCSK6 HGFAC APOC3 FTCD UGT1A4 CFHR4 ACSM2A POR CYP2C9 SAA4 SDS AKR1C4 SLC25A47 UGT1A1 ACSM5 G6PC1 CFHR3
SERPINA10 TAT FGG GLYATL1 ABCB11 ABCG8 ORM1 NR1I2 C2 SLCO1B1 GJB1 GYS2 HNF4A MAOB A1BG HSD17B6 CYP2C18 APOM UROC1 CYP2B6 BHMT ADH1C SLC22A7 F9 F2
ABCB4 APOA2 SERPINA5 F7 SLC10A1 HRG FGA PIPOX CPB2 APOH CFHR1 SLC38A3 BAAT HPN ABCC2 NR1H4 VTN SERPINF2 GBP7 HGD AGT UGT2B15 LRG1 ARG1 UGT1A9
UGT2B4 HPX SLC13A5 SERPINA11 CYP4A11 CYP2C8 ACSM2B PROC DMGDH CYP4F3 MST1P2 SERPINA1 MTND4P20 SULT2A1 F12 CYP2E1 ADH1A AGXT2 FMO3 HAO1 ADH6 AMDHD1 APOC4-APOC2 ABCC6 C5
ITIH2 AFM CPN2 MASP2 ENTPD5 ANGPTL3 CES1 F5 HYAL1 TF MST1 ITIH3 A1CF ASGR2 ORM2 AHSG AGXT CYP2D6 APOC2 DPYS PAH C6 ADH4 CFHR5 CYP4F2
ASGR1 FETUB C2orf72 C3P1 SLC2A2 FGL1 RP5-966M1.6 SERPINA7 UGT2B10 UGT2B7 TMPRSS6 AMBP C9 ITIH1 HPD CPN1 LPA SLC28A1 FMO5 SEC16B C8B HP C4A GLYAT EHHADH
ACOT12 MBL2 C4B PGLYRP2 ABCG5 CFH GLYCTK PON1 CYP8B1 CYP2A6 KNG1 ITIH4 CP MLXIPL PLGLB2 RBP4 ALDH4A1 C4BPA SERPIND1 SERPINA4 INHBC APOF MAT1A APCS TFR2
C3 DIO1 CFHR2 GCKR CFI ACOX2 ANG HPR APOA5 AADAC SARDH RDH16 ALB RP4-608O15.3 GNMT AOX1 CFB F11 CYP4A22 SERPINC1 SLC22A1 TDO2 HAO2 PLG BHMT2
